MAT1A (Homo sapiens): relations recorded in curated interaction databases

MAT1A interacts with AGO2 (BioGRID) [PMID 29955039]; APP (IntAct) [PMID 32814053]; ARHGAP24 (BioGRID) [PMID 36168627]; ASPSCR1 (IntAct/BioGRID) [PMID 26186194, 28514442, 33961781]; DCAF6 (BioGRID) [PMID 36688959]; EEF1A1 (BioGRID) [PMID 26344197]; HNF4A (BIND) [PMID 14988562]; HTT (IntAct) [PMID 32814053]; IST1 (BioGRID) [PMID 22939629]; MAT2A (IntAct/BioGRID) [PMID 22939629, 26186194, 28514442, 32296183, 33961781]; MAT2B (IntAct/BioGRID) [PMID 26186194, 28514442, 33961781]; MVK (BioGRID) [PMID 22939629, 26344197]; MYCN (BioGRID) [PMID 35013218]; PLEKHA4 (BioGRID) [PMID 31091453]; PPP1R21 (BioGRID) [PMID 33961781]; RABIF (BioGRID) [PMID 26344197]; RPE (BioGRID) [PMID 26344197]; SHC1 (BioGRID) [PMID 26344197]; TECTB (BioGRID) [PMID 33961781]; TLE4 (BioGRID) [PMID 33361760]; UBE2A (BioGRID) [PMID 28031328]; VPS26C (BioGRID) [PMID 26344197]; XPO1 (BioGRID) [PMID 26344197]; ZRANB1 (BioGRID) [PMID 35944360].
MAT1A is in a complex with MAT2B (CORUM) [PMID 25075345].